Set: rcc1
Organism: Homo sapiens
Source: Harmonizome dataset GeneRIF Biological Term Annotations
Set type: biological term
Association: gene-biological term associations from literature-supported statements describing functions of genes
Measurement: association by literature curation
Stimulates the exchange of guanyl nucleotides associated with a GTPase of the Ran family. Under normal cellular physiological conditions, the concentration of GTP is higher than that of GDP, favoring the replacement of GDP by GTP in association with the GTPase. (Gene Ontology, GO_0005087)

Genes (7):
CDK1, RCC2, NTMT1, RB1, PIK3CB, RAN, RCC1
